GO term: laminin trimer
Species: Caenorhabditis elegans
Database: Gene Ontology annotations
Description: A large, extracellular glycoprotein complex composed of three different polypeptide chains, alpha, beta and gamma. Provides an integral part of the structural scaffolding of basement membranes.
Identifier: GO:0043256
Parent terms: is a extracellular protein-containing complex; part of laminin network
Aspect: cellular component
Evidence codes: IBA biological aspect of ancestor

Genes annotated directly (1):
- lam-1 (Laminin subunit beta-1): part of, IBA
